Organism: Homo sapiens
Source: ChEA3, GTEx co-expression library
Content: the 300 genes whose expression follows the factor's most closely across GTEx samples

Co-expressed genes (300):
SMNDC1, GNL3L, ZNF597, ZNF669, CWC22, SPTY2D1, SMCR8, PATL1, SLC7A6OS, ATF1, IGF2R, CCDC59, ZNF805, RBM15, GABPB1, GTF2H2C, PRPF18, HMGN4, ZBTB24, SMG1P5, SRFBP1, HAPSTR1, MED1, RBM7, ZNF654,
ZNF264, MYNN, ZNFX1, ADPRM, TANK, RBM27, ZNF79, LSM12, MCPH1, SMG1P3, ZNF148, CDC73, CLP1, BLOC1S4, RHBDD1, CDV3, UTP14A, POLR1F, ZNF526, INTS12, ENTPD1-AS1, MAGOH, NXT1, ZNF383, UTP23,
DNTTIP2, PCBP1, TOR1A, TRIM56, CXorf38, TGS1, CHAMP1, TIGAR, BLOC1S5, GMEB1, SMG1P1, MCMBP, RPL13AP20, STAG1, KTI12, CDKAL1, VTI1A, SNAP23, NIPA2, AGO2, ABHD13, NR2C2, SRSF10, ZNF155, SLC30A6,
YTHDF3, TRIM38, SMG1P6, ZNF322, CYP20A1, TYW2, SLFN12, ALG11, WAPL, KLHL36, RIOK2, SLC15A4, THAP1, CDC26, NUP153, RECQL, E2F3, ZNF84, ASB7, TMEM267, PUS10, TNPO3, NIP7, ALKBH1, FCF1,
DCLRE1B, M6PR, USP39, LYSMD3, ZNF557, SHOC2, VRK2, SCAF11, HAUS2, PAK2, WASHC2C, MAK16, PYROXD1, GNA13, SERPINE3, BFAR, COA7, PLEKHM3, LLPH, DEK, ZNF773, CDC42EP3, PPP1R18, SOCS4, ZNF699,
NFKB1, DDX18, MTDH, ZCCHC7, PIGBOS1, NME6, SZRD1, CYREN, MGAT2, BCL2L12, PHF5A, NPAT, TAF1A, DDX6, XRN2, ZNF26, TMEM185B, HELB, CHRAC1, ZNF143, VCPIP1, POLH, METTL18, WDR43, HTRA2,
RSL1D1, DDX21, RILPL2, NFATC3, TMPPE, ZNF45, DDX59, CDC27, NCOA3, SNW1, MED6, DUSP12, ZNF410, CENPL, ERI1, MRPL9, MED30, BACC1, STAG2, NKAP, AZI2, ALG10B, OXSR1, TAF1B, MSH3,
SP3, KLHL8, CEBPZ, BNIP2, ZSCAN21, QNG1, TAF2, GATC, RNF169, KRR1, NIFK, YY2, ZC3H7A, ZNF670-ZNF695, ZNF619, KBTBD4, ALKBH8, WDR89, NUFIP1, PIAS1, ZBTB6, GTF2H2, LINC01465, RNF2, ABRAXAS2,
PURA, RNF111, TOR1B, PNO1, MDM2, ZNF701, ELF1, GPX7, ZNF845, RAMAC, QTRT2, NUTM2B-AS1, MICB, RAP1B, RNASEH1, SHQ1, CCDC71, MAD2L1BP, SNX18, METTL25, SLC71A3P, USP10, ZNF267, PNRC2, AEN,
RMC1, PRPF4, ABRAXAS1, ZNF852, NAF1, RAB8B, PIGB, MR1, MOB1A, UTP25, BRIX1, CCNT1, TNFRSF10D, ISY1, ADAM17, POMK, REST, GUSBP5, HAUS8, HPS3, MTHFD2, THG1L, DEDD, TIPRL, TMX1,
BAX, VPS26C, FNIP1, WDR4, AP4E1, CHUK, UFSP1, EIF3C, RIPK2, NUP37, UTP3, ZC3HAV1, UTP15, NOP14, ZC3H10, ATG101, YME1L1, ZNF490, BYSL, ERCC8, FIP1L1, RIC1, TTI2, UBL7-DT, POLR1H,
TICAM2, ZBTB38, TIMM23B, PVT1, PGGT1B, ALG10, NOC3L, RPAP3, ZNF813, ABCE1, NIN, SAAL1, TBK1, RPF1, PGBD4, MIR4435-2HG, TTF1, RIOK1, ABT1, POLK, MIER1, SP100, UBIAD1, UBE2D3, BOLA2

Transcription factor: ZBTB2 (zinc finger and BTB domain containing 2)
